Organism: Arabidopsis thaliana
Source: Gene Ontology annotations
Aspect: biological process
Evidence codes: IMP mutant phenotype

Genes annotated directly (1):
- AT5G64710 (Putative endonuclease or glycosyl hydrolase): acts upstream of or within, IMP PMID:26711866

GO term: mitochondrial RNA 5'-end processing
Any process involved in forming the mature 5' end of an RNA molecule transcribed from a mitochondrial genome; occurs in the mitochondrion.
Identifier: GO:0000964
Parent terms: is a mitochondrial RNA processing; is a RNA 5'-end processing
